protein storage vacuole organization (GO:1990019)
Arabidopsis thaliana, miEAA, GO Annotations indirect mature

microRNAs (1):
- ath-miR159a
